# RP11-161H23.5

Organism: Homo sapiens
Source: miEAA, NPInter mature

microRNAs (24):
- hsa-miR-423-5p
- hsa-miR-2392
- hsa-miR-3184-3p
- hsa-miR-326
- hsa-miR-3190-3p
- hsa-miR-642a-5p
- hsa-miR-4534
- hsa-miR-339-5p
- hsa-miR-330-3p
- hsa-miR-520f-3p
- hsa-miR-491-3p
- hsa-miR-93-3p
- hsa-miR-25-3p
- hsa-miR-331-3p
- hsa-miR-4644
- hsa-miR-3194-3p
- hsa-miR-375-3p
- hsa-miR-184
- hsa-miR-187-3p
- hsa-miR-4306
- hsa-miR-185-3p
- hsa-miR-5008-3p
- hsa-miR-204-3p
- hsa-miR-205-5p
